XRN2 K562
Homo sapiens, ENCODE eCLIP, as collected in the RBP Gene Set Collection v1.0

Content: genes whose RNA carries reproducible eCLIP peaks of the protein in the named cell line

Bound RNAs (804):
RNF157, OTUD5, C22orf39, BICRAL, PPP3R1, JARID2, AMH, SCAF8, KLHDC4, HP1BP3, ST3GAL3, RNF126, GRAMD1A, KMT2C, ZBTB2, PABPN1, ICAM5, SIRT7, ANKRD11, RNF2, PRDX6, GRK2, ZNF518B, FBRS, XPO1,
SUPT5H, IRF2BP2, NARF, SLC20A1, PLEKHB2, RNASET2, NOC2L, EPPK1, SLC38A2, FLNC, SEC62, PNPLA2, ST20-MTHFS, MYC, DNHD1, ANO9, TOPBP1, JMJD1C, PCBD2, UBR4, CASP2, SFPQ, GAK, SLC2A8, CIZ1,
DLG1, ARFRP1, ARFGAP1, CALM2, SMPD4, ZFPM1, SPPL2B, SCART1, NOL4L, ADD1, SREBF2, JMJD4, PHPT1, HMBOX1, MVD, PTBP3, GPI, RHEB, VEGFA, ZFAND3, KDM6A, RPL18, GTF2IRD1, VAPA, RBM14,
ZDHHC8, EGR1, TCIRG1, BRWD1, SMARCC2, FASTK, SURF4, MIR142HG, ZBED6, ANKRD12, DDX39A, SET, ARVCF, TBC1D13, GALNT7, ATP11A, CSNK1D, SRRT, EIF4A1, UFD1, DGKQ, FLNA, NECAB3, SESN2, SETD1A,
ARRDC3, SNAI3-AS1, E2F3, YWHAG, CBFA2T3, CCDC91, TRIP6, MAP2K7, EIF1, ATP2A2, TRAF4, CORO1C, SSBP3, TRIM27, ELOVL5, SUSD1, ADCY7, NFIC, MIR6808, EXOC7, ST3GAL2, FBXO34, PANK4, KDM2A, UBAC1,
PTBP1, RRM2, RAD9A, TBCD, LARP1, MAPK6, RNF166, ARHGEF2, RREB1, ATXN2, PRRC2A, ZNF862, ACTG1, GUK1, LSS, ARHGAP5, NAB1, EIF4A2, GATA2-AS1, TPCN1, UBA1, BRD2, ATP6V0C, AGAP3, ZNF146,
ALDOA, EBLN3P, UBALD2, PPFIA1, MUS81, SLC2A4RG, CEP72, CLOCK, NIPBL, BID, NRSN2-AS1, SREBF1, MED13, HIRA, TAF15, PAX8-AS1, VDAC1, NUCKS1, LIME1, ZNF326, HSP90AB1, FBXO5, CCAR1, CYBA, GOLGA2,
ZBTB7A, GIPR, PTMA, NEAT1, TSC22D4, ZMYND19, CPSF6, TMEM91, HMGA1, DYNC1H1, SH2B1, DRD4, TMC6, RNF24, HMGN1, OAZ1, RBM39, TRIM13, PRRC2B, FN3K, CUX1, MIR3940, CPNE7, HNRNPH1, STMN1,
SGTA, DYNLT2B, DHX9, TRIM24, CYCS, SRSF10, AHDC1, PLEKHF2, PPIL2, BCL2L2-PABPN1, MIB1, ZFAND6, AKT1, MIR17HG, FDPS, NUFIP2, IER2, SPRED2, EHBP1L1, RPL13A, ATN1, HSPA9, SYNGR2, HERC1, WDR70,
EP400P1, R3HDM2, MIDN, COL18A1, CREB1, RPS7, RPL11, RCOR3, NLK, KPNA4, MKNK2, CTBP1, JPT1, MFSD12, IMMP2L, CHD6, PPP2R2D, RPL10, RANBP9, KPNA2, SIRT1, ACTR3, PCGF3, NISCH, KMT5A,
FBRSL1, TAF1, ZFAND5, AFF1, KCNC3, SRPK2, EEF1A1, MBOAT2, DNM1, ZMYND8, MIRLET7A1HG, FAM193A, SUN1, BRAF, TCFL5, SDCBP, H2AZ1, ARHGAP27P1-BPTFP1-KPNA2P3, TERC, SYNCRIP, SHOX2, MARCHF7, TPD52L2, ZNF644, FANCA,
PTPN12, ZYX, SMAD3, FOSL1, FAM3A, SNHG29, CHD2, EHMT1, CIC, TRIM38, DVL1, FMC1-LUC7L2, ANKLE2, SOX2-OT, CSNK1G2, RBM5, ANAPC2, STAT2, E4F1, CD164, STK40, DNM2, DYRK1A, AARS1, DNAJB1,
EZR, KHSRP, CLCN7, SS18L1, SETD5, ARHGDIA, TXNRD2, ANKRD9, GABPB1-IT1, RPL38, HSPA5, TLCD4, MIR3667HG, DAZAP1, SEMA4C, LRCH4, TMEM276-ZFTRAF1, EIF4G2, PDS5A, FAM50A, SLC6A8, MLST8, NUP153, KDM3A, CTCF-DT,
TUBA1C, TBL1XR1, CHFR, UBE2L3, ATP11B, LDLR, ST20, MTHFR, HSPG2, VIM, U2, YWHAH, GMPR, DDX3X, ANP32A, CAMTA1, UBE4B, RNU6-36P, EPB41, NSD2, STAG3L5P-PVRIG2P-PILRB, NCK2, ANKRD10, HELZ, POLG,
TNRC18, IL12RB2, MAP2K2, PTTG1IP, USP10, GADD45A, MTA1, HPS1, MAN2A2, RNU6-40P, TANGO2, STAG1, HNRNPAB, SAFB2, UBE2K, CAVIN1, LARP4, VASP, WDR55, CTNNB1, NFE2L2, WARS1, ZC3H11A, PPP1R26, UVSSA,
SEPTIN2, DUXAP9, CCNG1, PAF1, SAMD4B, CD55, RER1, TCF3, SLC38A10, RAB11FIP1, PIM2, GS1-600G8.3, TBC1D5, CANX, RNU6-42P, MRPS6, TPM4, RALGDS, LAMA5, DENND4B, BRD1, ACTB, MICA, TCF25, WASH2P,
NUDC, OPLAH, GNB1, LRRC61, USP20, NFYC, PLEC, SMPD4BP, PPP2R5C, STRIP1, HOXB9, SAP25, PIEZO1, LSM4, ZNF611, HMGB1, BRD4, GMPS, CBX4, MATR3, GPANK1, POFUT2, SMG1P3, LINC00896, PPP1R10,
PIM3, CCDC200, EZH2, PRKAA1, RTN4, FUS, STK11, CCNL2, FAM20B, CHMP4BP1, PPP6R3, PHACTR1, ANXA11, ARHGEF1, HNRNPA3, SCARB1, BHLHE40, FURIN, SQSTM1, CHASERR, PCGF3-AS1, UNKL, SRSF6, TMEM74B, TRIM11,
UCKL1, CCNL1, NCAPG2, ZFP91-CNTF, PPM1F, LARP4B, LCOR, UBE2Z, SUZ12, SUB1, TGFBR1, STRBP, IQSEC1, LENG8, SENP3-EIF4A1, UBE2W, SFSWAP, NUP210, POU2F1, CIRBP, PIP4K2A, SDF4, GALNS, ZNF800, GABPB1,
RPS13, CAMKK2, HBP1, RCSD1, CDC16, GLUD1, RNF114, PIM1, LTO1, CREBBP, FGFR3, ING5, FSCN1, MXD4, RIPOR3, CAPRIN1, TNK2, CXXC5, STAT5B, ZFTRAF1, PFKL, ACLY, RNU6-4P, PTP4A3, ZEB2,
GABBR1, DAGLB, HNRNPK, YTHDF3, DUSP1, CDC45, PDLIM7, MICALL2, PLCB3, FASN, TNPO3, EIF2AK1, COPE, ADSS2, RACK1, RHOT2, MIR612, RPS12, UBALD1, NDUFV2, CLN6, SON, TNFSF9, PGP, NFKBIA,
ECPAS, EIF3I, UBTF, CFL1, RANBP1, ANP32B, TM4SF19-DYNLT2B, YWHAE, PRMT1, UBE2D3, QKI, RAP1B, MCTS2, NBEAL2, RAD23B, GNAS, OGT, SLC1A5, ZNF692, KANSL1, REV3L, ABO, UBE2E1, DCBLD2, SKP1,
AKAP8L, CMIP, ARID3A, YY1AP1, FUBP3, NAP1L4, PKNOX1, OGA, ADAMTSL4, GRHL1, GOLGA3, SUZ12P1, NT5M, CALR, ISYNA1, PFN1, ULK1, ACTR1B, CAPZA2, DDX5, EIF3B, FTH1, GLUL, CDK1, RBM14-RBM4,
RNU6-1, FAM117A, MBD3, TFRC, YTHDF1, SLC5A3, CCM2, EIF4G1, RABL6, SF1, PDS5B, ADAMTS14, GAB2, NAMPT, LRRC8D, TXNIP, SIK3, AGPAT3, ITGA5, ERMARD, HDAC7, FAM222B, UBC, NR6A1, RSF1,
PDAP1, TTLL3, GNAQ, PPM1A, XPR1, TNPO1, KCNH2, ITGB1, PPP1CB, PTP4A2, KLF3, FN3KRP, THUMPD3-AS1, TRIM28, LUC7L, ARID1A, BBLN, MACO1, ABCB10, FAU, DEAF1, NT5DC2, ATXN2L, KCMF1, KMT2E,
VKORC1L1, EXD3, SNHG26, SORT1, SINHCAF, HNRNPU, MROH1, DDX17, ERF, PKP3, ZFP91, IPO13, CLPTM1L, OTUB1, TMSB4X, KCNQ1OT1, SLC11A2, PUM2, PPP6R2, CCNY, TMEM183A, SLC3A2, TULP4, KDELR2, PHF19,
EIF5, CPSF1, PTP4A1, PARP6, LUC7L2, HINT1, HNRNPF, GALNT11, ANK1, ATP6V0A1, GRHPR, DGCR8, SNRNP70, HSP90AA1, FAM178B, ARF1, PHF10, MAP1LC3B, JUN, LINC01089, MAD1L1, TPT1, NRF1, AGO1, RFFL,
SOD1, APBA2, ARRDC4, PCBP2, ESRRA, HMGB2, IK, DKC1, ELF2, TAOK2, PIP5K1C, DLG5, ADARB1, PHF5A, GET4, KLHL17, RBM17, TRAPPC14, VCL, PPP1CC, GAS5, CTBP2, SARS1, CD81, FNDC3B,
ANKS1A, RCC2, ATL2, GLYR1, PUF60, RTL10, TMEM259, UBP1, TBPL1, TLK1, MED15, EGFL7, INTS11, PTDSS2, MIB2, RNF213, UNC13D, ATF4, TXLNG, SUN2, DMPK, SNX9, ATP5F1B, ELOA, KLF10,
ZNF823, SLC25A37, GSE1, FBXO11, SRRM2, ZNF609, ZNF316, BIRC6, SETD2, TAB2, PPP4R1, ZBTB7B, YBX1, MAPK8IP3, LINC01169, BSDC1, GNB1L, PCMT1, H3-3B, NPM1, NRIP1, RPL41, CDC42, TRAF3IP2-AS1, FKBP2,
RCOR1, RAN, HMGN2, UBR5, HOXB7, MAFG, DIDO1, NOXA1, EPIC1, ZNF655, RHOF, MTA2, TRA2A, GPX4, AGAP1, ANKRD28, LINC00963, FAM3C, FAM193B, PTPN7, PGGHG, RBBP6, EMID1, SLC44A4, STON2,
TNXB, EHMT2, NAT9, SCRIB, SCAF4, PHIP, YWHAZ, FXR1, PTOV1, DOT1L, ZNF593, TPTEP1, DHX15, PCF11, HM13, BLVRB, MIR6515, CYBRD1, CROCCP2, TRPC1, SKI, ASMER1, WAC, MAT2A, ARPC4-TTLL3,
MARCHF6, SLC25A36, NAP1L1, RELT
